BTBD6 (Homo sapiens): relations recorded in curated interaction databases

BTBD6 interacts with BTBD3 (IntAct/BioGRID) [PMID 32296183]; CEP97 (BioGRID) [PMID 30404837]; CLTA (BioGRID) [PMID 35271311]; CUL3 (IntAct/BioGRID) [PMID 32296183, 35563538]; DAXX (IntAct/BioGRID) [PMID 21573799, 21988832]; FAM120A (BioGRID) [PMID 33961781]; FXR1 (IntAct/BioGRID) [PMID 21653829]; GRSF1 (BioGRID) [PMID 32645484]; HNRNPA2B1 (BioGRID) [PMID 35271311]; MINDY1 (BioGRID) [PMID 33961781]; NFKBIB (IntAct/BioGRID) [PMID 32296183]; NME7 (IntAct/BioGRID) [PMID 32296183]; NTAQ1 (IntAct/BioGRID) [PMID 32296183]; NXF1 (BioGRID) [PMID 22658674]; PAXIP1 (BioGRID) [PMID 22990118]; PPP2R5D (IntAct/BioGRID) [PMID 28514442, 33961781]; SEC23B (BioGRID) [PMID 33961781]; SHMT2 (BioGRID) [PMID 22658674]; TCEA2 (IntAct/BioGRID) [PMID 32296183]; UBB (IntAct/BioGRID) [PMID 28514442, 33961781].